Gene set: Acetylcholine Synthesis(Homo sapiens)
Species: Homo sapiens
Database: Harmonizome dataset WikiPathways Pathways 2014
Link: http://www.wikipathways.org/instance/WP528_r79855
Set type: pathway

Genes (7):
PDHA2, ACHE, CHAT, PEMT, PCYT1A, PDHA1, CHKA
